tendon
Homo sapiens, Harmonizome dataset TISSUES Curated Tissue Protein Expression Evidence Scores

A tough cord or band of dense white fibrous connective tissue that unites a muscle with some other part (as a bone) and transmits the force which the muscle exerts. (BRENDA Tissue and Enzyme Source Ontology, BTO_0001356)

Set type: tissue
Association: protein-tissue associations by integrating evidence from manual literature curation
Measurement: association by literature curation

Genes (201):
ACAN, ADGRE5, AKT1S1, ALDH2, ALKBH1, AMPD3, ANP32A, ANTXR2, AOAH, APOBEC3G, ARID4B, ARRDC2, ATP5MJ, BANK1, BEST1, BMP2K, BTN3A1, BZW1, CARD9, CCN4, CCND3, CCR3, CD28, CD74, CDK5RAP3,
CELF2, CENPL, CERT1, CHMP3, CHMP6, CISD2, CLCN7, CNBP, CR2, CRLF3, CRTAC1, CSF2RA, CST3, CTSC, CTSS, CXCL16, CYBRD1, DCAF8, DDOST, DDX49, DIP2B, DMGDH, DOCK11, DPP7, DTNB,
ECM1, EED, EFEMP1, EFEMP2, EI24, EIF3C, EIF3CL, EIF3M, ENTPD1, FAAP20, FBXO44, FCGR3A, FCRLB, FGGY, FKBP11, FKBP7, FNTA, FSTL1, GALNT5, GPR132, HDHD2, HINFP, HLA-DRB4, HNRNPL, HOMER1,
HOXC6, HOXC9, HTATIP2, HYAL2, ICA1, IDH3B, IFIT1, IKZF5, IL6ST, ITGB2, KDELR3, KYNU, LAG3, LILRB5, MALL, MAP7D3, MARCO, MBTD1, MCFD2, MEDAG, MEI1, MESD, MLLT3, MMP1, MMP13,
MMP19, MMP3, MRPL20, MTFMT, NACA, NACA3P, NBL1, NBN, NCF1, NCF1C, NCK1, NFYC, NMNAT1, NR2C2AP, NSUN5P2, OLR1, P4HB, PANK3, PAPLN, PATL1, PCBP2, PCOLCE2, PDHX, PEX6, PIK3AP1,
PKN1, PLA2G2A, PLEKHA7, PNOC, POLR1F, PPP1CA, PPP1CB, PPP1R18, PPP1R8, PRDM8, PRG4, PRSS36, PTGS2, PTPRC, PUM3, RAB1B, RAD52, RBM14, RBM4, RDH11, RGS12, RHBDF2, RIPK2, RMC1, RNF114,
RNF166, RPS20, RPS6KA4, S100A4, SCAMP5, SELENBP1, SERPINA1, SHC1, SLAMF7, SLC12A9, SLC15A3, SLC22A20P, SLC66A3, SMPDL3A, SPECC1L, SPG21, SPPL2A, SS18, SS18L1, SSX1, SSX2, SSX2B, STAT5A, SYNE3, TAP2,
TBC1D10A, TCTN2, TENT5A, THBS4, TIMD4, TIMP1, TIMP2, TM6SF1, TREM1, TRIM62, UBXN11, UNC13D, USB1, VIT, VNN2, VOPP1, VPS37A, VTA1, WDR81, YIPF1, ZFYVE19, ZNF185, ZNF221, ZNF385B, ZNF770,
ZNF773
